# lateral part of r2B

Organism: Mus musculus
Source: Enrichr library Allen Brain Atlas
Set type: genes expressed above or below the brain average in a brain structure
Resource: http://www.brain-map.org/

Up-regulated or higher (301):
Crebl2 Rassf4 Dock11 Slc23a3 Cdv3 Plau Crygn Iapp Glrx3 Hibch S100a9 Dtx3l Gtf2a2 Tns1 Gfus Spp1 Kif16b Lyzl4 Apoa2 Idi1 Npnt Mgarp Nipbl Hddc2 Tubb4a
Gsr Dbh Echs1 Nif3l1 Mettl21a Mylk Ublcp1 Lck Fbxl18 Scgb3a1 Adamts14 S100b Scamp1 Mcam Reg3a Sstr5 Rab8a Chpf Rpa2 Abca1 Usp39 Tmem207 Apobec2 Mrpl18 Ybey
Orai1 Tab3 Fkbp11 Lrrc69 Rp1 Letm2 P2ry10 Cdk1 Iah1 Ubr1 Sc5d Sall1 Ube2v2 Or4b1 Upp2 Gulp1 Cst8 Apoh Agpat3 Armcx6 Ppl Slc5a11 Spsb2 Skap2 Det1
Parva Klf1 Plcxd3 Dnpep Zcrb1 Timm10 Tmem87a Eral1 Cdx4 Snapc5 C11ORF49 Ubl4b Itpr3 Slc6a2 Tcf15 Bcl2 D2hgdh Itpkb Mmp20 Gimap6 C2ORF76 Myo5c Lgr4 Trim7 Igsf5
Gjd3 ZNF595 Gsdmd Cacybp Pappa Rinl St6galnac1 Frrs1 Igsf10 Ccnb1 Plac1 Actbl2 Gga3 Nfkbib Rnf183 Kif12 Krt16 Hsd17b2 Insl6 Bcl2l13 Svopl Gcsh Zswim3 TPD52L3 Yars2
Slc50a1 Iars2 Atp5pf Kcnj14 Slc10a4 Crip3 Nkain4 Dipk1a Gsdme Slc16a12 Plin3 Peli3 Scn3a Mrps18c Mcat Sycp2 Retsat Nup42 Pif1 Esyt1 Gcgr Tonsl Trappc6a Dach2 Rel
Pcolce2 Psmd5 Sv2c Slc18a3 Ttc23l Alppl2 Crppa Crygs Nbas Mrm3 Trim36 Ldlr Zfp654 Mfng Thrsp Ufd1 Kdm2b Ptgis Rac3 Lrrc27 Tmem150a Tmem150b Antxr2 Hexd Tnni3
Prdm9 Chic2 Plin5 Tmem86b Pgm3 Calcr Enpp6 Rbak Npas1 Efemp2 Mvk Ap1g2 Tff3 Glra1 Cda Arhgap15 Emx2 ACSM2A Batf Clec12b Shisal2b Pex13 Ppef1 Ddx21 Mettl4
Kcnj1 Osgin2 Casp14 Maoa Glb1 Anxa2 Atp8b1 Mak16 Fndc8 Grap Gjb1 Ctse P2rx6 Sftpc Usp25 Lipm Rhbdd3 Fanci Cdr2 Stk31 C7ORF49 Ninj1 Icam4 Nox1 C5ORF28
Etaa1 Fbxo30 Cyp39a1 Dcun1d1 Slc4a9 Hars1 Fstl1 Mnx1 Cd83 Lipt2 Surf2 Rraga Mthfd2 Ahnak Yars1 S1pr2 Plek2 Fyttd1 Adamtsl4 Kcnk5 ZNF420 Kcng2 Tmem213 Ttc9c G6pc2
Eef1akmt2 Cd55 Sync Dmp1 Pgghg Adamts13 ZNF449 Ccr2 Kcnq4 Psmb8 Gbp2 Fchsd2 Ell3 Peds1 Asb14 Kctd21 Serpine1 Pip Rab17 Calcb Stk32a Myo1f Phip Tcirg1 Mrpl21
Supv3l1 Ovgp1 Stat2 C2cd3 Vwa1 Ttn Hepacam2 C9orf72 Rnase4 Glra4 Pde12 Phox2b Rassf6 Nsmaf Dis3l Vegfd Aktip Syde1 Pmp22 Gfra4 Stk24 Grhpr P2rx5 Abraxas2 Cast
Tinagl1

Down-regulated or lower (300):
Sfpq E2f5 Krt15 P2ry1 Prkca Shank2 Ankra2 Rflnb Cdk5r1 Glipr1l2 Cnbp Egln3 Bahcc1 Spata25 Foxj2 Hook1 Tceal7 Vax1 Tbc1d21 Slc12a4 Slc17a4 Iyd Pcdhgb6 C17ORF74 Atoh8
Dlgap1 Dtx3 Trip13 Vmac Camk2a Ptpn2 Pheta2 Slc13a1 Hmgb4 Itm2c Spaca1 Fbxl3 Tmem109 Ccr8 Cdkl5 Pcsk2 Thap2 Anks1b Cntnap3 Nalcn Ssu72 Nos3 Ramp1 Taar5 Ptprt
Ca11 Xrn2 Pcdha10 OR7C1 Cacna1g Sbf2 OR1I1 Traip Erg Trio ZNF729 Arglu1 Pdia3 St14 Epor Marchf4 Agmo Syt16 Kcng3 Tfap2e Sprn Txn2 Bsx Rln1 KIAA1211L
Ets2 Zfand3 Smpd3 Ctdspl Slc37a1 Fcgbp Pard6b Cd300c Celf3 Ccdc27 Nlgn3 Tnrc6c Pdx1 Mfge8 Tcf20 Mixl1 Cnot3 Slc12a1 Klf4 Igfbpl1 Slc1a3 Gnb4 Etv5 Necab1 Pcdhga7
Pcdhga1 Nxph3 Wt1 Cybb Smagp Pcdhga10 Amotl1 Acap2 C17ORF70 Pcdhga11 Ppm1d Mansc1 Thrb Kdm6a Gtf2a1 Ryr1 Astn1 Usp43 Tnfaip6 Nt5dc3 Gdf6 Mef2c Pcdha1 Luc7l3 Npy1r
Adamts12 Gng10 Sub1 Stk32b Adgrf1 Dusp6 Llgl2 Samd5 Cpsf7 Knl1 Hivep2 Cry1 Pcdhga12 Foxg1 Arl4a Setdb1 Cyp17a1 Syt10 Lama4 Nptx2 Rtn4rl1 Hand1 Lhx2 Fshr ZNF267
Ppp2r2c Zfp667 Hes5 C9ORF40 Jund Ncoa5 Grik5 Ctnnb1 Tent2 Or8d4 Mpzl1 Fras1 Ydjc C1ORF95 Acap3 Lims2 Pkhd1l1 Dnajc17 Nedd4l Reln Pik3cg Syngap1 Itga8 Abhd12b Hes1
Txndc2 Celf2 Gsc2 Prkce Pcdh8 Gprin1 Dagla Opn4 Atp2b1 Rbm44 Foxl1 Pcdha11 Crhr2 Anks4b Col9a3 Cpa3 Dgcr8 Nfya Ppp1r16a Rorb Adam20 Cyp1a1 Cpsf6 Npy Nek11
KIAA0247 Hic1 Slc6a6 Sipa1l1 Egr3 SLCO1B3 Ca8 Ajap1 C9ORF131 H2ac4 Gabra4 Twist2 Pou5f2 Coq8b Fam110d Fsd2 Hmg20a Ccl25 Dlg3 Ldb1 Osbpl3 Tspan5 Asxl3 Tyrp1 Serp2
Dennd10 Kctd16 Ap4m1 Mpig6b Senp3 Kcnip2 Kcnj2 Acvr1c Slc6a16 Pcdhgc3 Tdo2 Hrh2 Gas7 Sec63 Izumo1r Tmem198 Fjx1 Myl12b Cck H2ac15 Sap130 Rab14 Hspa1l Slc17a9 Rgs12
Pcsk4 Pde9a Polq Ephx2 Cysltr2 Slc31a2 Ebf1 Chrm1 Tnrc18 Rfx3 Rapgefl1 Csrnp2 Dscaml1 Hpdl P2ry6 Psme1 Adra2b Dpy19l3 KIAA2022 Cxcl14 Numbl Fstl4 Gpr19 Txlnb Runx3
Or10p1 Sltm Kcnf1 Sp4 Zc3h6 Fbxl6 Cdc25c Plk5 Crtc3 Alkbh8 Psmd8 Calb1 L3mbtl3 Grb7 Ppic Hspa12b Gldc Cnot8 Snx33 Irf5 Wasf1 Arx Ccnd1 Rhbg Cradd
